Relations of Homo sapiens TRMT9B in MSigDB transcription factor motif sets, through Pathway Commons

TRMT9B has its expression controlled by FOXF2; FOXO4; NR3C1; RFX1; SOX9; TCF3; ZBTB14.